Disease: telangiectasia, hereditary hemorrhagic, type 5
Species: Homo sapiens
Database: GenCC gene-disease validity submissions
Identifier: MONDO:0014217

Genes (1):
- GDF2 (growth differentiation factor 2): moderate (autosomal dominant, Ambry Genetics); limited (autosomal recessive, Ambry Genetics); moderate (autosomal dominant, ClinGen) PMID:23972370 PMID:27081547; limited (unknown, Labcorp Genetics (formerly Invitae)) PMID:32618121; 2 more
